Transcription factor: ZNF142 (zinc finger protein 142)
Species: Homo sapiens
Database: ChEA3 tissue library, skin
Content: genes co-expressed with the factor in samples of this tissue

Co-expressed genes (300):
SSX7, PRR12, FOXO3B, CCDC87, CTD-2557P19.4, LLNLR-304A6.2, TLR9, PHB1P20, TEX14BP, CRIPTOP5, ARHGAP23P1, SBK3, HEATR9, RP11-548K12.5, PTBP1P, CTC-260E6.7, TSPY8, RP3-465N24.5, CTRB1, FGF21, RP1-13D10.2, CDK2AP2P2, RP11-432M8.5, RP11-361M10.3, MTCO1P30,
RTP1, USP17L11, LCNL1, RP11-1379J22.7, CAPNS1P1, FOXI2, ISM2, SRMP1, CELA1, OR2A12, RP11-40B20.1, CICP8, AC017028.1, RP3-369A17.2, PRR23D1, FAM90A24, PRPF40B, HTR3C, RP11-386M24.5, WASF1P1, RNASEH1P1, AC005626.3, ASB10, ENPP7P9, REG1A,
PROP1, FEM1AP4, IGHD3-16, TSPY13P, REG3A, CLUHP1, IGHV1OR16-1, TNP2, RPS12P10, RP11-203M5.6, CTD-2358C21.2, AC026150.6, RP11-529A4.12, GPR139, AC079325.6, COX6B1P2, UBQLN1P1, CICP24, CICP17, RP11-232A1.2, SPAG11A, OPN1LW, RP4-630C24.1, TSPY1, KLF2P3,
CTA-369K23.1, RBMY2XP, OR2M5, CD177P1, RP11-81A1.8, RP5-1014O16.9, MARK2P14, RP5-1014O16.1, AC016696.1, SLC25A20P1, CEACAM20, GABRB2, FKBP4P8, CACNG3, RP11-88L20.1, WFDC9, RP11-627K11.5, RP11-131M6.3, ARAFP1, CTC-369M3.1, IL31, TRPC6P1, AF146191.8, C7orf33, RP11-598O8.1,
CTC-422A18.1, RP11-597A11.3, GP9, HBBP1, ZNF847P, PRR23D2, CH507-9B2.2, RP11-775E10.1, OR1P1, RP11-399L7.3, AC026369.1, RP11-688D15.2, MTCO1P52, OR10C1, RP11-8L8.1, AP005242.1, VENTXP7, OR2T7, TUBA5P, OR8I1P, TSPY11P, DUX4L16, SIGLECL1, RP11-91K8.4, RP11-393N21.1,
OR4A13P, MRPS16P2, TBATA, NXPE2P1, IL25, RP11-478C6.1, RP11-747H12.1, MTCO2P32, LL22NC03-84E4.13, GPR152, NXPH3, YBX1P5, RP11-147B8.4, OR5G1P, OR10D5P, CEACAMP5, SLC29A4P2, AC018865.5, GRPEL2P3, MOXD2P, AC136616.3, PABPC1P8, OPN4, AP000889.1, MC3R,
RP5-1025A1.2, CDC14C, CH507-254M2.6, PGBD4P1, CT476828.21, CT476828.5, NBPF21P, RP11-294C11.7, NANOS2, HTR6, MEP1AP4, DUX4L52, IMMP1LP3, SAGE4P, CIB3, RP11-632K21.6, RPS29P26, IRF5P1, PABPN1L, RPL6P5, IGHVIV-44-1, RP3-406A7.1, TKTL2, C20orf173, OR5B2,
ATP5F1AP4, RP1-202I21.3, SIGLEC28P, OR5J1P, ANKRD60, OR56A4, OR7E96P, BPIFA4P, SIX6, ARF1P1, CTD-2267D19.7, RP11-134E15.1, TRPC7, IGKV1D-37, SPANXN1, SHC2, OR2L9P, KRT18P16, RP11-438O11.1, ANHX, ATP6V1G1P2, MUC2, RP11-146P2.1, RP11-293F5.8, OR2AE1,
GOLGA8Q, RP11-1236K1.8, MESP1, AC079780.3, PHKA1P1, CES3, IGKV2-23, LL22NC03-23C6.15, CLUHP5, SALL1P1, PGA4, EFCAB8, RP11-321E2.6, FAM27D1, OR13A1, USP17L10, LINGO4, MMP26, RP11-419N10.5, GLDCP1, RP11-670N15.2, KCNK10, OR6Y1, OR8D4, RP11-632K20.6,
TUBB7P, RP11-12A20.8, RBMY1A1, IGHV3-76, ABHD17AP8, HLA-DPA3, DMP1, TRBV15, OR5T2, TSPY12P, MTND4P2, ZNRF2P2, TTTY25P, REG3G, CACNG2, VN1R32P, RP11-14I2.2, RP11-432M8.21, CSPG4P10, EVX1, RP11-368M16.6, KRT125P, ALOX15P2, Z95704.3, ITIH1,
NDUFA3P6, SPATA31E3P, RP11-472G23.3, OR7E93P, AC006335.6, AC130360.7, CTB-60E11.11, CICP14, RP11-274J2.1, OR8K2P, ADGRF5P2, RP11-92C4.4, REXO1L6P, FLRT1, RP11-812E19.12, IGKV2D-14, CDY2B, NPAP1P7, PPP1R10P1, AC114755.3, AC018712.2, OR2V1, AC109344.1, RP11-504E21.1, RP11-567B20.2,
RP11-432M8.4, RP11-420K14.2, ACTN3, NBEAP1, REG4, AC243790.1, RHO, RP1-298M8.1, RP11-449D8.3, CDY7P, RP11-216M21.1, MAGEB6, RP11-368J21.4, PRSS29P, RP11-45H22.1, MUC13, RP11-1315F8.2, USP17L18, RP11-1100L3.4, HNRNPA1P9, RP11-310K10.1, OR5AP2, CKS1BP5, AMHR2, KRTAP10-5
